Organism: Sus scrofa
Source: Gene Ontology annotations
Aspect: biological process
Evidence codes: IEA electronic annotation

Genes annotated directly (1):
- PINK1 (PTEN induced kinase 1): involved in, IEA

GO term: negative regulation of mitochondrial fission
Any process that decreases the rate, frequency or extent of mitochondrial fission. Mitochondrial fission is the division of a mitochondrion within a cell to form two or more separate mitochondrial compartments.
Identifier: GO:0090258
Synonyms: negative regulation of mitochondrial division
Parent terms: is a negative regulation of organelle organization; is a negative regulation of developmental process; is a regulation of mitochondrial fission
Regulates: negatively regulates mitochondrial fission
